Disease: Coffin-Siris syndrome 10
Species: Rattus norvegicus
Database: Alliance of Genome Resources disease annotations
Description: A Coffin-Siris syndrome characterized by mild to severe intellectual disability, global developmental delay, mild but distinct facial dysmorphism, fifth finger clinodactyly, and small stature that has material basis in heterozygous mutation in the SOX4 gene on chromosome 6p22.3.
Identifier: DOID:0112371
Synonyms: CSS10; IDDSDF; INTELLECTUAL DEVELOPMENTAL DISORDER WITH SPEECH DELAY AND DYSMORPHIC FACIES; SOX4-RELATED CONDITION
Parent terms: is a Coffin-Siris syndrome
Evidence codes: IEA electronic annotation

Associated genes (1):
- Sox4 (SRY-box transcription factor 4): implicated via orthology, IEA based on SOX4 (Hsa)
